# Endothelial progenitor cell, Undefined

Organism: Homo sapiens
Source: CellMarker 2.0
Tissue: Undefined
Condition: normal

Marker genes (4):
- CD34 (CD34 molecule): review (PMID 31518171)
- PECAM1 (platelet and endothelial cell adhesion molecule 1): reported as CD31; review (PMID 31518171)
- PDGFRβ: review (PMID 31518171)
- KDR (kinase insert domain receptor): reported as VEGFR; review (PMID 31518171)

Cell Ontology: CL:0002619
Papers: Endothelial Cell Development and Its Application to Regenerative Medicine. Circulation research 2019 (PMID 31518171)
